Relations of Homo sapiens ANKRD22 in curated interaction databases, through Pathway Commons

ANKRD22 interacts with ALAD (BioGRID) [PMID 33961781]; C18orf21 (BioGRID) [PMID 33961781]; CCDC102A (BioGRID) [PMID 33961781]; CCR1 (BioGRID) [PMID 33961781]; CDK15 (IntAct/BioGRID) [PMID 28514442, 33961781]; DNM1 (BioGRID) [PMID 33961781]; ESYT1 (BioGRID) [PMID 33961781]; ESYT2 (BioGRID) [PMID 33961781]; FOXA1 (BioGRID) [PMID 30572598]; GOT1 (BioGRID) [PMID 33961781]; HEATR5B (BioGRID) [PMID 33961781]; HOOK3 (BioGRID) [PMID 33961781]; LAPTM4B (BioGRID) [PMID 33961781]; MBNL1 (BioGRID) [PMID 33961781]; NUDT2 (BioGRID) [PMID 33961781]; PPP2R2B (BioGRID) [PMID 33961781]; SARAF (BioGRID) [PMID 33961781]; SLC7A2 (BioGRID) [PMID 33961781]; SS18L1 (IntAct/BioGRID) [PMID 20211142]; SSUH2 (BioGRID) [PMID 33961781]; SYNGR2 (BioGRID) [PMID 33961781]; USO1 (BioGRID) [PMID 33961781].